Gene set: Pili Torti-Deafness Syndrome
Species: Homo sapiens
Database: Harmonizome dataset DisGeNET Gene-Disease Associations
Link: https://www.disgenet.org/browser/0/1/0/C0266006
Set type: disease
Association: gene-disease associations curated from genetic association studies
Measurement: genetic association by data aggregation from genome-wide association and other genetic association studies

Genes (11):
- PHC1 (polyhomeotic homolog 1)
- TAF1 (TATA-box binding protein associated factor 1)
- ANO3 (anoctamin 3)
- GNAL (G protein subunit alpha L)
- TYMS (thymidylate synthetase)
- TOR1A (torsin family 1 member A)
- PNKD (PNKD metallo-beta-lactamase domain containing)
- THAP1 (THAP domain containing 1)
- EGLN2 (egl-9 family hypoxia inducible factor 2)
- BCS1L (BCS1 ubiquinol-cytochrome c reductase complex chaperone)
- EGLN3 (egl-9 family hypoxia inducible factor 3)
